RNA exon ligation
Saccharomyces cerevisiae S288C, Gene Ontology annotations

The RNA metabolic process that joins two exons, each of which has free ends that were generated by endonucleolytic cleavages, by a ligation reaction.

Identifier: GO:0000378
Parent terms: is a RNA metabolic process; part of RNA splicing, via endonucleolytic cleavage and ligation
Aspect: biological process
Evidence codes: IDA direct assay

Genes annotated directly (1):
- PRP16 (DEAH-box RNA helicase PRP16): involved in, IDA PMID:23685439
